Organism: Bos taurus
Source: Gene Ontology annotations
Aspect: molecular function
Evidence codes: IBA biological aspect of ancestor; IEA electronic annotation

Genes annotated directly (2):
- TAPBP (TAP binding protein): enables, IEA
- TAPBPL (TAP binding protein like): enables, IBA

GO term: TAP complex binding
Binding to a TAP complex.
Identifier: GO:0062061
Parent terms: is a protein-containing complex binding
